Cell type: Splenic Stromal Sheath Cell, spleen
Species: Homo sapiens
Database: Human Reference Atlas ASCT+B tables
Located in: Sheathed capillary of spleen
Organ: spleen
References: https://doi.org/10.1111/imm.12469

Protein markers (2):
CD271++, CXCL13+
